Adenofibroma
Homo sapiens, Harmonizome dataset DISEASES Text-mining Gene-Disease Association Evidence Scores 2025

A cell type benign neoplasm that is composed_of glandular and fibrous tissues, with a relatively large proportion of glands. (Human Disease Ontology, DOID_2683)

Set type: disease
Association: gene-disease associations from automated text-mining of biomedical literature
Measurement: association by text-mining

Genes (83):
- ARID1A (AT-rich interaction domain 1A)
- PAX8 (paired box 8)
- KRT7 (keratin 7)
- CALB2 (calbindin 2)
- MME (membrane metalloendopeptidase)
- WT1 (WT1 transcription factor)
- TP53 (tumor protein p53)
- KRAS (KRas proto-oncogene, GTPase)
- NAPSA (napsin A aspartic peptidase)
- KRT20 (keratin 20)
- NAB2 (NGFI-A binding protein 2)
- BRAF (B-Raf proto-oncogene, serine/threonine kinase)
- CD99L2 (CD99 molecule like 2)
- CD99 (CD99 molecule (Xg blood group))
- PGR (progesterone receptor)
- ESR1 (estrogen receptor 1)
- CDX2 (caudal type homeobox 2)
- BRCA1 (BRCA1 DNA repair associated)
- PTEN (phosphatase and tensin homolog)
- HNF1B (HNF1 homeobox B)
- PIK3CA (phosphatidylinositol-4,5-bisphosphate 3-kinase catalytic subunit alpha)
- CDKN2A (cyclin dependent kinase inhibitor 2A)
- BRCA2 (BRCA2 DNA repair associated)
- GATA3 (GATA binding protein 3)
- CD34 (CD34 molecule)
- CTNNB1 (catenin beta 1)
- CDC73 (cell division cycle 73)
- ERBB2 (erb-b2 receptor tyrosine kinase 2)
- CEACAM5 (CEA cell adhesion molecule 5)
- PPP2R1A (protein phosphatase 2 scaffold subunit Aalpha)
- BANF1 (barrier to autointegration nuclear assembly factor 1)
- FOXL2 (forkhead box L2)
- KRT19 (keratin 19)
- NRAS (NRAS proto-oncogene, GTPase)
- MLH1 (mutL homolog 1)
- AFP (alpha fetoprotein)
- SMARCA4 (SWI/SNF related BAF chromatin remodeling complex subunit ATPase 4)
- STAT6 (signal transducer and activator of transcription 6)
- MYOG (myogenin)
- NCAM1 (neural cell adhesion molecule 1)
- KIT (KIT proto-oncogene, receptor tyrosine kinase)
- AKAP4 (A-kinase anchoring protein 4)
- MSH6 (mutS homolog 6)
- CALD1 (caldesmon 1)
- NACC1 (nucleus accumbens associated 1)
- PAX2 (paired box 2)
- MSH2 (mutS homolog 2)
- AMH (anti-Mullerian hormone)
- BCL2 (BCL2 apoptosis regulator)
- SMARCB1 (SWI/SNF related BAF chromatin remodeling complex subunit B1)
- PIK3R1 (phosphoinositide-3-kinase regulatory subunit 1)
- KRT5 (keratin 5)
- MED12 (mediator complex subunit 12)
- MUC1 (mucin 1, cell surface associated)
- MYBL1 (MYB proto-oncogene like 1)
- CSAG2 (CSAG family member 2)
- PMS2 (PMS1 homolog 2, mismatch repair system component)
- MUC16 (mucin 16, cell surface associated)
- DYNC1I2 (dynein cytoplasmic 1 intermediate chain 2)
- SATB2 (SATB homeobox 2)
- MDM2 (MDM2 proto-oncogene)
- CSAG3 (CSAG family member 3)
- C11orf16 (chromosome 11 open reading frame 16)
- AKT1 (AKT serine/threonine kinase 1)
- ARID1B (AT-rich interaction domain 1B)
- FGFR2 (fibroblast growth factor receptor 2)
- NKX2-1 (NK2 homeobox 1)
- SYP (synaptophysin)
- CTAG2 (cancer/testis antigen 2)
- POLE (DNA polymerase epsilon, catalytic subunit)
- PRLHR (prolactin releasing hormone receptor)
- KRT8 (keratin 8)
- KRTAP4-3 (keratin associated protein 4-3)
- PBRM1 (polybromo 1)
- TERT (telomerase reverse transcriptase)
- SMAD4 (SMAD family member 4)
- CCNE1 (cyclin E1)
- RAD51C (RAD51 paralog C)
- CCND1 (cyclin D1)
- CDH1 (cadherin 1)
- KMT5A (lysine methyltransferase 5A)
- CT45A1 (cancer/testis antigen family 45 member A1)
- USP9X (ubiquitin specific peptidase 9 X-linked)
